HRAS
Homo sapiens, miEAA, NPInter mature

microRNAs (3):
hsa-miR-346 hsa-miR-615-3p hsa-miR-1306-3p
